myeloid cell cytokines, metallopeptidases and laminins (M78)
Homo sapiens, Blood transcription modules (Li and others, 2014)

Genes (11):
EDN1, GSN, IL10, IL1RN, IL23A, IL6, LAMB3, LAMC2, MMP19, MMP9, SFN
